# cardiolipin metabolic pathway

Organism: Rattus norvegicus
Source: Rat Genome Database Pathway Ontology annotations
Evidence codes: ISO sequence orthology

Those metabolic reactions involved in the synthesis, utilization and/or degradation of cardiolipin. The molecule is derived from phosphatidylglycerol as an immature cardiolipin, and further remodeled by phospholipases. Cardiolipin is important for a range of mitochondrial functions.

Genes annotated directly (5):
- Ckmt1 (creatine kinase, mitochondrial 1): ISO PMID:24769127
- Cycs (cytochrome c, somatic): ISO PMID:24769127
- Nme4 (NME/NM23 nucleoside diphosphate kinase 4): ISO PMID:24769127
- Plscr3 (phospholipid scramblase 3): ISO PMID:24769127
- Tafazzin (tafazzin, phospholipid-lysophospholipid transacylase): ISO PMID:24769127

Further genes annotated to more specific terms (4):
- Crls1 (cardiolipin synthase 1)
- Pgs1 (phosphatidylglycerophosphate synthase 1)
- Ptpmt1 (protein tyrosine phosphatase, mitochondrial 1)
- Tamm41 (TAM41 mitochondrial translocator assembly and maintenance homolog)

Identifier: PW:0001344
Parent terms: is a phosphatidylglycerol metabolic pathway
Child terms with annotated genes: cardiolipin biosynthetic pathway (4)
